Organism: Saccharomyces cerevisiae S288C
Source: Saccharomyces Genome Database phenotype annotations

Genes whose perturbation gives this phenotype (14):
- AFT2 (Aft2p): null, homozygous diploid, decreased growth rate relative to wt after mycotoxin treatment; relative growth rate increased by pr PMID:32229167
- ALO1 (D-arabinono-1,4-lactone oxidase): null, homozygous diploid, decreased growth rate relative to wt after mycotoxin treatment; relative growth rate increased by pr PMID:32229167
- CCS1 (copper chaperone CCS1): null, homozygous diploid, decreased growth rate relative to wt after mycotoxin treatment; relative growth rate increased by pr PMID:32229167
- CSR1 (Csr1p): null, homozygous diploid, decreased growth rate relative to wt after mycotoxin treatment; relative growth rate increased by pr PMID:32229167
- GPX1 (glutathione peroxidase GPX1): null, homozygous diploid, decreased growth rate relative to wt after mycotoxin treatment; relative growth rate increased by pr PMID:32229167
- MDL1 (ATP-binding cassette permease MDL1): null, homozygous diploid, decreased growth rate relative to wt after mycotoxin treatment; relative growth rate increased by pr PMID:32229167
- PRX1 (thioredoxin peroxidase PRX1): null, homozygous diploid, decreased growth rate relative to wt after mycotoxin treatment; relative growth rate increased by pr PMID:32229167
- RPE1 (ribulose-phosphate 3-epimerase RPE1): null, homozygous diploid, decreased growth rate relative to wt after mycotoxin treatment; relative growth rate increased by pr PMID:32229167
- RPL22A (60S ribosomal protein eL22 RPL22A): null, homozygous diploid, decreased growth rate relative to wt after mycotoxin treatment; relative growth rate increased by pr PMID:32229167
- SRX1 (sulfiredoxin): null, homozygous diploid, decreased growth rate relative to wt after mycotoxin treatment; relative growth rate increased by pr PMID:32229167
- TRR2 (thioredoxin-disulfide reductase TRR2): null, homozygous diploid, decreased growth rate relative to wt after mycotoxin treatment; relative growth rate increased by pr PMID:32229167
- TSA1 (thioredoxin peroxidase TSA1): null, homozygous diploid, decreased growth rate relative to wt after mycotoxin treatment; relative growth rate increased by pr PMID:32229167
- YAP1 (DNA-binding transcription factor YAP1): null, homozygous diploid, decreased growth rate relative to wt after mycotoxin treatment; relative growth rate increased by pr PMID:32229167
- YKL069W (L-methionine (R)-S-oxide reductase): null, homozygous diploid, decreased growth rate relative to wt after mycotoxin treatment; relative growth rate increased by pr PMID:32229167

Phenotype: resistance to chemicals: decreased (deoxynivalenol)
Parent terms: is a resistance to chemicals: decreased
